Organism: Homo sapiens
Source: Enrichr library Elsevier Pathway Collection
Set type: genes taking part in a curated pathway
Resource: http://www.transgene.ru/disease-pathways/

Genes (75):
BCL10, BCL3, CARD11, CD40, CD40LG, CD79A, CD79B, CHUK, CNTN2, CYLD, ELP1, EXOC2, FAF1, HHV8GK18_GP80, IKBKB, IKBKE, IKBKG, IL1A, IL1R1, IL1RAP, IRAK1, IRAK4, ITPR1, KRAS, LTB,
LTBR, LYN, MALT1, MAP3K7, MEN1, MYD88, NFKB1, NFKB2, NFKBIA, NFKBIE, NFKBIZ, NOTCH1, PDLIM7, PLCG2, PRKCB, RALB, RALGDS, RBPJ, REL, RELA, RELB, RIPK1, SYK, TAB1, TBK1,
TICAM1, TIRAP, TLR2, TLR3, TLR4, TLR7, TLR8, TNF, TNFAIP3, TNFRSF11A, TNFRSF13B, TNFRSF14, TNFRSF17, TNFRSF1A, TNFRSF8, TNFSF11, TNFSF13, TNFSF13B, TNFSF14, TNFSF8, TRADD, TRAF2, TRAF3, TRAF5, TRAF6

Gene set: NFKB Canonical Signaling Activation in Cancer
